Organism: Homo sapiens
Source: Probes & Drugs

Targets (4):
- CCR1 (C-C motif chemokine receptor 1): antagonist; biochemical pActivity 8.52; cellular pActivity 8.52
- OPRK1 (opioid receptor kappa 1): biochemical pActivity 5.52
- SIGMAR1 (sigma receptor chaperone 1): biochemical pActivity 5.74
- TMEM97 (transmembrane protein 97): biochemical pActivity 5.83

Compound: BAY-3153
